# EIF2AK3 (eukaryotic translation initiation factor 2 alpha kinase 3)

Organism: Homo sapiens
Source: KEA3, ARCHS4.coexp library
Content: genes co-expressed with the kinase across public RNA-seq samples

Co-expressed genes (300):
ACTR2, ADAR, AFF1, AFF4, AFTPH, AGFG1, AHR, AICDA, AKAP13, ANKRD33B, ANXA6, AP1G1, ARFGEF2, ARHGAP17, ARL5B, ARRDC3, ATF4, ATP11B, ATP13A3, ATXN1L, B3GALNT2, BCL2, BHLHE40, BIRC3, BIRC6,
BLK, BLNK, BLTP2, BMF, BRD2, BTAF1, BTG2, CANX, CCDC88C, CCNT2, CD19, CD22, CD2AP, CD48, CD70, CD79A, CD79B, CD80, CDH1, CDV3, CHD2, CIITA, CLEC17A, CLTC, CMTR1,
CNOT1, COPA, CPEB2, CR2, CREB3L2, CRYBG1, CSRNP1, CYTH1, DDX39B, DDX3X, DENND11, DENND4A, DMXL1, DOCK2, DUSP16, DUSP5, EBI3, EDEM1, EIF4A2, EIF4B, ELF1, ELK4, ELL2, EP300, ERAP1,
ERN1, ETF1, ETS1, FAM107B, FAM91A1, FCER2, FCRLA, FEM1B, FEM1C, FNBP1, FNDC3B, FOSL2, GCSAM, GFPT1, GNA13, GP2, GPR132, GPR15, GPR55, H2ACP1, H2BC8, HDLBP, HERPUD1, HIC1, HIVEP1,
HIVEP2, HLA-DMB, HLA-DOA, HLA-DQB1, HLA-DRA, HLA-DRB1, HNRNPU, HSP90B1, HUWE1, HYOU1, IER5, IGF2R, IGKV1-12, IGLL4P, IKZF2, IL21R, IQGAP1, IRAG2, IRF4, ISY1-RAB43, ITPR2, JADE2, JMJD1C, JOSD1, KDM2A,
KDM5C, KDM6A, KHNYN, KIAA0040, KIF13B, KLF13, LCP1, LIMD1, LMAN1, LNPEP, LRBA, LRCH1, LY75, MALT1, MAN2A1, MAP3K1, MAP3K2, MAPKAPK2, MBD2, MCL1, MED13, MED13L, MEF2D, MEX3C, MGAT2,
MGAT5, MKNK2, MLEC, MPPE1P1, MS4A1, MTND5P32, MYO1E, MYO1G, MYO9B, NCOA3, NFAT5, NFKB2, NFKBIZ, NIN, NOP9, NR3C1, NUFIP2, NUP153, NUS1, OR2C3, OR6C71P, OSBP, OTUD4, OTULIN, P2RX5,
PABPC4, PANK3, PATL1, PAX5, PCBP2, PCF11, PDPK1, PDS5A, PDXDC1, PI4K2B, PIK3AP1, PIK3R6, PIM2, PIP5K1A, PLEKHA2, PLEKHF2, PPP1R15B, PPP1R16B, PPP4R3A, PPTC7, PRDM2, PRELID3BP1, PRKD3, PTBP3, PTK2B,
RAB11FIP1, RAB30, RANBP2, RAPGEF1, RBM15, REL, RFTN1, RFX5, RIC1, RNF103, RNF169, RNF6, RUBCNL, SCAF8, SEC16A, SEC24A, SEC24C, SEC61A1, SEL1L, SEL1L3, SEMA7A, SETX, SF3B1, SFPQ, SLAMF1,
SLC30A5, SLC7A1, SMARCA2, SMCR8, SMG1, SMG1P1, SMG1P3, SND1, SNX25, SP1, SPCS3, SPOPL, SPTY2D1, ST6GAL1, STAT1, STK38L, STT3B, SUPT6H, SWAP70, SYNE3, SYVN1, TACC1, TAF1, TCF20, TET3,
TIFA, TIPARP, TLR7, TM9SF3, TMEM131, TMEM131L, TNFAIP3, TNFRSF13B, TNFRSF17, TNFRSF8, TNFSF9, TNIP1, TNKS2, TRAF1, TRAF3, TRAF4, TRAM1, TRAPPC10, TRIP12, TRRAP, TXNDC11, TXNDC5, UBC, UBE2J1, UBR4,
UBR5, UGGT1, UHMK1, UHRF2, USP12, USP34, USP7, WDFY4, WDR26, WEE1, YTHDF3, ZBTB2, ZBTB21, ZBTB32, ZBTB38, ZC3H11A, ZC3H12C, ZDHHC20, ZDHHC5, ZFAT, ZNF217, ZNF267, ZNF318, ZNF736P6Y, ZP3RP
